Blood Sedimentation
Homo sapiens, Enrichr library PhenGenI Association 2021

Set type: genes mapped to variants associated with a trait
Resource: https://www.ncbi.nlm.nih.gov/gap/phegeni

Genes (56):
- ADARB2 (adenosine deaminase RNA specific B2 (inactive))
- ARRDC4 (arrestin domain containing 4)
- BCAT1 (branched chain amino acid transaminase 1)
- CALCOCO1 (calcium binding and coiled-coil domain 1)
- CD24P2 (CD24 molecule pseudogene 2)
- CIBAR1-DT (CIBAR1 divergent transcript)
- CISTR (chondrogenesis-associated transcript)
- CR1 (complement C3b/C4b receptor 1 (Knops blood group))
- CR1L (complement C3b/C4b receptor 1 like)
- CTNNA3 (catenin alpha 3)
- EML6 (EMAP like 6)
- FOXN3 (forkhead box N3)
- GRID1 (glutamate ionotropic receptor delta type subunit 1)
- LAMP5 (lysosome associated membrane protein 5)
- LAMP5-AS1 (LAMP5 antisense RNA 1)
- LINC00305 (long independently transcribed non-coding RNA 305)
- LINC00923 (long independently transcribed non-coding RNA 923)
- LINC01070 (long independently transcribed non-coding RNA 1070)
- LINC01550 (long independently transcribed non-coding RNA 1550)
- LINC02906 (long independently transcribed non-coding RNA 2906)
- LINC02914 (long independently transcribed non-coding RNA 2914)
- LRMDA (leucine rich melanocyte differentiation associated)
- MACO1 (macoilin 1)
- MACROD2 (mono-ADP ribosylhydrolase 2)
- MIOS (meiosis regulator for oocyte development)
- MIPEP (mitochondrial intermediate peptidase)
- MNS1 (meiosis specific nuclear structural 1)
- OMA1 (OMA1 zinc metallopeptidase)
- PAK5 (p21 (RAC1) activated kinase 5)
- PDE1C (phosphodiesterase 1C)
- PDZRN4 (PDZ domain containing ring finger 4)
- PIK3CG (phosphatidylinositol-4,5-bisphosphate 3-kinase catalytic subunit gamma)
- PNPT1P2 (polyribonucleotide nucleotidyltransferase 1 pseudogene 2)
- PRKAR2B (protein kinase cAMP-dependent type II regulatory subunit beta)
- PROX1-AS1 (PROX1 antisense RNA 1)
- REG4 (regenerating family member 4)
- RFX7 (regulatory factor X7)
- RNA5SP234 (RNA, 5S ribosomal pseudogene 234)
- RPA3 (replication protein A3)
- RPL10P11 (ribosomal protein L10 pseudogene 11)
- RPL18P4 (ribosomal protein L18 pseudogene 4)
- RPL31P13 (ribosomal protein L31 pseudogene 13)
- RSRP1 (arginine and serine rich protein 1)
- SH3PXD2A (SH3 and PX domains 2A)
- SLCO3A1 (solute carrier organic anion transporter family member 3A1)
- SND1 (staphylococcal nuclease and tudor domain containing 1)
- SORCS3-AS1 (SORCS3 antisense RNA 1)
- SOX1-OT (SOX1 overlapping transcript)
- TEX9 (testis expressed 9)
- TMEM131L (transmembrane 131 like)
- TMEM50A (transmembrane protein 50A)
- TPT1-AS1 (TPT1 antisense RNA 1)
- TTC12 (tetratricopeptide repeat domain 12)
- UBE2E1 (ubiquitin conjugating enzyme E2 E1)
- WNK2 (WNK lysine deficient protein kinase 2)
- YWHAZP5 (tyrosine 3-monooxygenase/tryptophan 5-monooxygenase activation protein zeta pseudogene 5)
